Organism: Candidozyma auris
Source: Gene Ontology annotations
Aspect: molecular function
Evidence codes: IEA electronic annotation

Genes annotated directly (2):
- B9J08_005369: enables, IEA
- CJI97_005452: enables, IEA

GO term: 2-methoxy-6-polyprenyl-1,4-benzoquinol methyltransferase activity
Catalysis of the reaction: a 2-methoxy-6-all-trans-polyprenyl-1,4-benzoquinol + S-adenosyl-L-methionine = a 6-methoxy-3-methyl-2-all-trans-polyprenyl-1,4-benzoquinol + S-adenosyl-L-homocysteine + H+.
Identifier: GO:0008425
Synonyms: 2-polyprenyl-6-methoxy-1,4-benzoquinone methylase activity; 2-polyprenyl-6-methoxy-1,4-benzoquinone methyltransferase activity; coenzyme Q biosynthesis methyltransferase activity; coenzyme Q biosynthetic process methyltransferase activity
Parent terms: is a C-methyltransferase activity
